Organism: Bos taurus
Source: Gene Ontology annotations
Aspect: biological process
Evidence codes: IBA biological aspect of ancestor; IEA electronic annotation; ISS sequence or structural similarity

Genes annotated directly (5):
- PRIMPOL (primase and DNA directed polymerase): involved in, ISS; IBA
- DDB2 (damage specific DNA binding protein 2): involved in, IBA; IEA
- UVSSA (UV stimulated scaffold protein A): involved in, IEA; ISS; IBA
- USP1 (ubiquitin specific peptidase 1): involved in, IEA; ISS
- PCLAF (PCNA clamp associated factor): involved in, IEA; ISS

Genes annotated directly: involved in, IEA (12):
MAP4K3, USF1, TP53I13, DTL, METTL21E, ERCC4, SIRT6, ELANE, TRIM32, CASP9, UBE2A, CDKN2D

Genes annotated directly: involved in, ISS; IEA (4):
- ERCC3 (ERCC excision repair 3, TFIIH core complex helicase subunit)
- ERCC8 (ERCC excision repair 8, CSA ubiquitin ligase complex subunit)
- SPRTN (SprT-like N-terminal domain)
- ZRANB3 (zinc finger RANBP2-type containing 3)

Further genes annotated to more specific terms (61):
BCL3, ALDH3A1, POLH, POLD3, COPS9, DHX36, ATR, RELA, CCND1, SMPD1, MAPK13, OPN1SW, MC1R, RBX1, MAPK11, DSG1, MMP1, MAP3K4, HYAL2, EGFR, MMP2, MME, TMEM161A, ERCC1, TIMP1,
SIRT1, MMP9, DCUN1D3, XPC, GPX1, EIF2S1, AURKB, MMP3, CDKN1A, PRKCD, PPID, IL12B, HYAL3, SDE2, ACTR5, HYAL1, MAP3K20, NOC2L, AKT1, XPA, OPN5, ZBTB1, NEDD4, AQP1, N4BP1,
CUL4B, METTL3, WRN, MYC, RUVBL2, A0AAF6YHR7, CRIP1, YY1, BAK1, NLRP1, STK11

GO term: response to UV
Any process that results in a change in state or activity of a cell or an organism (in terms of movement, secretion, enzyme production, gene expression, etc.) as a result of an ultraviolet radiation (UV light) stimulus. Ultraviolet radiation is electromagnetic radiation with a wavelength in the range of 10 to 380 nanometers.
Identifier: GO:0009411
Synonyms: response to ultraviolet light stimulus; response to ultraviolet radiation stimulus; response to UV light stimulus; response to UV radiation stimulus
Parent terms: is a response to light stimulus
Child terms with annotated genes: detection of UV (1); UV protection (3); response to UV-B (13); response to UV-C (6); cellular response to UV (51); response to UV-A (12)
